Disease: uveal melanoma
Species: Xenopus tropicalis
Database: Alliance of Genome Resources disease annotations
Description: A uveal cancer that has material basis in uvea pigment cells.
Identifier: DOID:6039
Synonyms: melanoma of uvea
Parent terms: is a melanoma; is a uveal cancer
Evidence codes: IEA electronic annotation

Associated genes (20):
- apcs.2 (amyloid P component, serum, gene 2): marker via orthology, IEA based on CRP (Hsa)
- apcs.3 (amyloid P component, serum gene 1): marker via orthology, IEA based on CRP (Hsa)
- bap1 (BRCA1 associated deubiquitinase 1): marker via orthology, IEA based on BAP1 (Hsa) | implicated via orthology, IEA based on BAP1 (Hsa)
- brca2 (BRCA2, DNA repair associated): implicated via orthology, IEA based on BRCA2 (Hsa)
- crp.1 (C-reactive protein, pentraxin-related, gene 1): marker via orthology, IEA based on CRP (Hsa)
- crp.2 (C-reactive protein, pentraxin-related, gene 2): marker via orthology, IEA based on CRP (Hsa)
- eif1ax (eukaryotic translation initiation factor 1A X-linked): implicated via orthology, IEA based on TIF11 (Sce)
- gnaq (guanine nucleotide binding protein (G protein), q polypeptide): implicated via orthology, IEA based on GNAQ (Hsa)
- grm1 (glutamate receptor, metabotropic 1): implicated via orthology, IEA based on Grm1 (Mmu)
- igf1 (insulin like growth factor 1): marker via orthology, IEA based on IGF1 (Hsa)
- kdm5b (lysine demethylase 5B): marker via orthology, IEA based on KDM5B (Hsa)
- kdr (kinase insert domain receptor): marker via orthology, IEA based on KDR (Hsa)
- mbd4 (methyl-CpG binding domain 4, DNA glycosylase): implicated via orthology, IEA based on MBD4 (Hsa)
- mcam (melanoma cell adhesion molecule): marker via orthology, IEA based on MCAM (Hsa)
- mhc1-uaa (major histocompatibility complex, class I, UA alpha chain): marker via orthology, IEA based on HLA-B (Hsa)
- mhc1-uca (major histocompatibility complex, class 1, UC alpha chain): marker via orthology, IEA based on HLA-B (Hsa)
- serpine1 (serpin peptidase inhibitor, clade E (nexin, plasminogen activator inhibitor type 1), member 1): implicated via orthology, IEA based on SERPINE1 (Hsa)
- tp53 (tumor protein p53): implicated via orthology, IEA based on tp53 (Dre)
- vegfa (vascular endothelial growth factor A): marker via orthology, IEA based on VEGFA (Hsa)
- vegfb (vascular endothelial growth factor B): marker via orthology, IEA based on VEGFA (Hsa)
